Organism: Mus musculus
Source: miEAA, GO Annotations indirect mature

microRNAs (1):
mmu-miR-149-5p

microRNA set: neuron intrinsic apoptotic signaling pathway in response to endoplasmic reticulum stress (GO:0036483)
